Organism: Homo sapiens
Source: ChEA3 tissue library, circulatory
Content: genes co-expressed with the factor in samples of this tissue

Co-expressed genes (300):
ASH1L CCNH CEP85L PARP8 BCL6 OXNAD1 EFCAB5 C2orf92 PTPN2 CCDC91 GCSAML RPS20P22 RP11-453N18.1 PLG JMJD1C ZNF655 CCNL1 CYB5R4 CCDC186 SH2D6 ZNF721 VCPIP1 RP11-44F14.1 GSAP CEP83
AP000769.1 PARGP1 USP15 OLA1P3 SLC37A2 ZNF470 ZNF283 CRLF3 SNX29P2 A2ML1 IYD ESCO1 ATXN7 NPIPB4 RBAK LRRFIP1 GGNBP1 SIGLEC8 CEP95 ZNF700 ALOX5 C9orf72 C12orf76 RP11-1110J8.1 MYSM1
SPEF2 ZNF154 CHORDC1 ZNF776 SYK AMZ1 CTD-2554C21.2 GALR1 HLA-L GPRASP1 MALT1 AKAP9 CFL1P1 SPAG9 TC2N RP11-484L7.2 ABAT NKAPP1 PATE2 KIAA2012 ADAM28 ODR4 CAPN7 SREK1 ATF7IP2
PAG1 CBLB TPTEP1 MTO1 RSPH3 CCDC30 NME9 CMSS1 CCNT2 SMIM8 ZNF33A UBXN2A AC092881.1 CLHC1 SPATA13 AKR1B15 EVI2A DHX36 MR1 INTS6 N4BP2L2 AC004076.7 ATP8B4 B4GALNT2 PTGR2
TET1 GPR155 MAK ALG13 GPR82 KDM7A C8orf34 IGFL2 MARK3 BAGE2 TRPV3 MAP3K2 TEX9 EFCAB13 GOLGB1 RP11-203I2.2 ZNF292 ZNF549 ZNF774 ZNF791 SLA ZNF44 RP11-632K20.7 GLB1L3 CD28
IL1RAP VMP1 NOTCH2NLA FAM177A1 AACSP1 CDKL5 RP11-646I6.3 BRWD3 ADGRE2 GPATCH2L PLEKHM3 SMG1 AC008914.1 MON2 OPRM1 ITK SMG1P3 SOS2 TET2 CLLU1 GLCCI1 AK9 GOLGA2P5 PCDHB16 ZNF571
NWD1 ZNF793 TTC34 NPAP1 LYST RP11-274B21.1 SLC6A20 MS4A6E ASAH1 WDFY2 CCDC83 MYO1F TIAM1 ZEB2 AL356053.1 ABHD12B ZNF587B WHAMMP2 CCDC148 USP6 SOD2 SLFN12L UNC80 KCNJ13 LCA5L
PPP2R5C SIDT1 SMCHD1 SMC5 HDIP1 NGLY1 CIMIP5 NUFIP2 NPL PLEKHA2 RP11-157K17.5 ZNF670-ZNF695 ZNF800 KIN LHFPL5 CNOT4 ZNF814 GOLGA4 ACSBG1 CTXND1 ZNF141 NCKAP1L BRWD1 ARHGAP5 PDE3B
RSBN1 KLRD1 ARID2 TMC2 TUT4 TIGD1 CCDC144CP FMN1 RNPC3 ADH4 SERPINA10 KMT2C ADGB SLC11A1 RP11-211G3.2 RP11-9J18.1 ZBTB43 C4BPB KLF9 AL023806.1 CTD-2206N4.4 WHAMMP3 ZMYM6 DMTF1 BARX2
MPP7 RP11-308D16.2 ZG16 AC024560.3 PARVG SCG3 RAB21 GABPB2 AC009060.1 ACAP1 ZNF439 GPR18 NPIPB5 BEAN1 ZNF483 SNX20 PLXNC1 DYNC2I1 RP11-709A23.2 MPV17L MEP1B NTRK3 SPATA6L ZNF233 GOLGA2P11
MMAA MUC20 AC093642.5 RGPD6 USP54 PCGF5 F2RL3 GTF2IP7 MARCHF1 CAPS2 SPATA31G1 ANAPC4 VNN3P HLA-DPB2 RB1CC1 NQO2 RP11-153M7.3 LRRFIP2 KLKP1 KCNB1 NPIPB9 NAMPT GADL1 PIGA AC007326.1
SPDYE5 VPS54 ZNF506 CCDC125 HELB REV3L BBIP1 WDR20 STK33 IL16 AC073333.1 TARS3 SAMD8 CHRM5 MKLN1 VPS13D PGBD2 SLC2A11 SHC4 HSPE1P13 BCLAF3 PRDM14 CHP2 CEP350 RBM39

Transcription factor: ARNTL (basic helix-loop-helix ARNT like 1)
